negative regulation of GTPase activity
Danio rerio, Gene Ontology annotations

Any process that stops or reduces the rate of GTP hydrolysis by a GTPase.

Identifier: GO:0034260
Synonyms: down regulation of GTPase activity; down-regulation of GTPase activity; downregulation of GTPase activity; negative regulation of guanosinetriphosphatase activity
Parent terms: is a regulation of GTPase activity; is a negative regulation of biological process; is a negative regulation of hydrolase activity
Aspect: biological process
Evidence codes: IBA biological aspect of ancestor; ISS sequence or structural similarity

Genes annotated directly (1):
- sh3bp4a (SH3-domain binding protein 4a): involved in, ISS; IBA
